Stargardt disease
Mus musculus, Alliance of Genome Resources disease annotations

An age related macular degeneration that is characterized by progressive vision loss usually to the point of legal blindness.

Identifier: DOID:0050817
Synonyms: juvenile macular degeneration; Stargardt's disease; Stargardt macular degeneration; STGD
Parent terms: is a age related macular degeneration
Child terms with annotated genes: Stargardt disease 3 (1); Stargardt disease 4 (1); Stargardt disease 5 (1); Stargardt disease 1 (1)
Evidence codes: IEA electronic annotation; TAS traceable author statement

Associated genes (2):
- Elovl4 (ELOVL fatty acid elongase 4): implicated, TAS (Elovl4<tm1Wked>) PMID:17356513; TAS (Elovl4<tm1Rayy>) PMID:17003453 | implicated via orthology, IEA based on ELOVL4 (Hsa)
- Abca4 (ATP-binding cassette, sub-family A member 4): implicated, TAS (Abca4<tm1Ght>) PMID:18515570; TAS (Abca4<tm1Ght>) PMID:10412977; TAS (Abca4<tm1.1Rsmy>) PMID:29145636

Shown not to apply (1):
- Elovl4 : not implicated, TAS (Elovl4<tm1Sie>) PMID:16877435

Further genes annotated to more specific terms (2):
Prom1, Rdh8
